alternative mRNA splicing, via spliceosome
Macaca mulatta, Gene Ontology annotations

The process of generating multiple mRNA molecules from a given set of exons by differential use of exons from the primary transcript(s) to form multiple mature mRNAs that vary in their exon composition.

Identifier: GO:0000380
Synonyms: alternative nuclear mRNA splicing, via spliceosome
Parent terms: is a mRNA splicing, via spliceosome
Aspect: biological process
Evidence codes: IBA biological aspect of ancestor; IEA electronic annotation

Genes annotated directly (5):
- SFPQ (splicing factor proline and glutamine rich): involved in, IBA; IEA
- RBM17 (RNA binding motif protein 17): involved in, IBA; IEA
- DDX17 (DEAD-box helicase 17): involved in, IBA; IEA
- RSRC1 (arginine and serine rich coiled-coil 1): involved in, IEA; IBA
- PQBP1 (polyglutamine binding protein 1): involved in, IEA; IBA

Genes annotated directly: involved in, IBA (6):
- PUF60 (poly(U) binding splicing factor 60)
- SFSWAP (splicing factor SWAP)
- HNRNPUL2 (heterogeneous nuclear ribonucleoprotein U like 2)
- CLASRP (CLK4 associating serine/arginine rich protein)
- HNRNPU (heterogeneous nuclear ribonucleoprotein U)
- HNRNPUL1 (heterogeneous nuclear ribonucleoprotein U like 1)

Genes annotated directly: involved in, IEA (9):
BCLAF3, CDK13, DDX5, DHX9, HNRNPM, SCNM1, SLU7, SRSF6, STRAP
